V6L.pppp
Caenorhabditis elegans, Alliance of Genome Resources curated wild-type expression

post-embryonic cell of pedigree V6L.pppp

Identifier: WBbt:0007509
Parent terms: is a post-embryonic cell

Genes expressed here (2):
- egl-5 (Homeobox protein egl-5): (Nematoda Life Stage, immunohistochemistry) PMID:10049576; (Nematoda Life Stage, in situ reporter) PMID:12791273
- lin-42 (PAS domain-containing protein;Period protein homolog lin-42): (Nematoda Life Stage, in situ reporter) PMID:10550049
